# 239 min post first-cleavage Ce

Organism: Caenorhabditis elegans
Source: WormBase development annotations

The time period encompassing the 239th minute post first cleavage at 20 Centigrade with respect to Sulston's lineage tree.

Genes expressed at this stage: WBPaper00040986 (100):
- alr-1 (Homeobox ARX homolog alr-1)
- ama-1 (DNA-directed RNA polymerase II subunit RPB1)
- attf-2 (AT hook Transcription Factor family)
- attf-4 (AT hook-containing protein attf-4)
- B0310.2 (C2H2-type domain-containing protein;Putative zinc finger protein B0310.2)
- C25D7.10 (TPT domain-containing protein)
- C50F7.5 (Basic proline-rich protein)
- cdc-5L (Cell division cycle 5-like protein)
- ceh-16 (Homeobox protein engrailed-like ceh-16)
- ceh-21 (Homeobox protein ceh-21)
- ceh-32 (Homeobox protein ceh-32)
- ceh-36 (Homeobox protein ceh-36)
- ceh-41 (Homeobox domain-containing protein)
- ceh-43 (Homeobox domain-containing protein;Homeobox protein ceh-43)
- ceh-6 (Homeobox protein ceh-6)
- cep-1 (Transcription factor cep-1)
- cnd-1 (Neurogenic differentiation factor 1)
- dhhc-10 (Palmitoyltransferase)
- die-1 (C2H2-type domain-containing protein)
- dmd-4 (Doublesex- and mab-3-related transcription factor dmd-4)
- dpl-1 (Transcription factor dpl-1)
- dpy-31 (Zinc metalloproteinase dpy-31)
- dsl-1 (Delta-like protein dsl-1)
- eef-1A.1 (Elongation factor 1-alpha)
- egl-27 (Egg-laying defective protein 27;GATA-type domain-containing protein)
- egl-5 (Homeobox protein egl-5)
- elt-1 (GATA-type domain-containing protein;Transcription factor elt-1)
- elt-2 (Transcription factor elt-2)
- elt-6 (Transcription factor elt-6)
- eor-1 (C2H2-type domain-containing protein;Zinc finger protein)
- F16B12.6 (DUF7747 domain-containing protein)
- F21D5.9 (C2H2-type domain-containing protein)
- fkh-4 (Forkhead box protein fkh-4)
- gadr-1 (pseudo)
- ges-1 (Gut esterase 1)
- glp-1 (glp-1/Notch intracellular domain)
- hlh-1 (Myoblast determination protein 1 homolog)
- hlh-16 (BHLH domain-containing protein)
- hlh-26 (Helix-loop-helix protein 26)
- hmg-1.2 (High mobility group protein 1.2)
- hnd-1 (Hand transcription factor 1)
- isw-1 (Chromatin-remodeling complex ATPase chain isw-1)
- lgmn-1 (legumain)
- lin-1 (ETS domain-containing protein)
- lin-11 (Protein lin-11)
- lin-13 (Zinc finger protein lin-13)
- lin-26 (Transcription factor lin-26)
- lin-32 (Protein lin-32)
- lin-39 (Homeobox protein lin-39)
- lir-2 (C2H2-type domain-containing protein)
- lsy-27 (Zinc finger protein lsy-27)
- mab-5 (Homeobox protein mab-5)
- madf-10 (MADF domain-containing protein)
- mel-28 (Protein mel-28)
- mep-1 (MOG interacting and ectopic P-granules protein 1)
- mir-57 (ncRNA)
- mnm-2 (Zinc finger protein mnm-2)
- moe-3 (CCCH-type zinc finger protein moe-3)
- myrf-2 (Myelin regulatory factor homolog 2, N-terminal)
- nfyb-1 (Nuclear transcription factor Y subunit nfyb-1)
- nhr-171 (Nuclear receptor domain-containing protein)
- nhr-2 (Nuclear hormone receptor family member nhr-2)
- nhr-23 (Nuclear hormone receptor family member nhr-23)
- nhr-25 (Nuclear hormone receptor family member nhr-25)
- nhr-49 (NR LBD domain-containing protein;Nuclear hormone receptor family member nhr-49)
- nhr-67 (Nuclear hormone receptor family member nhr-67)
- nhr-68 (NR LBD domain-containing protein;Nuclear hormone receptor family member nhr-68)
- nhr-69 (Nuclear hormone receptor family member nhr-69)
- nhr-79 (Nuclear hormone receptor family member nhr-79;Nuclear receptor domain-containing protein)
- nob-1 (Homeobox protein nob-1)
- pal-1 (Homeobox protein pal-1)
- pbrm-1 (Bromo domain-containing protein;HMG box domain-containing protein)
- pgp-2 (ABC-type xenobiotic transporter)
- pgp-3 (Multidrug resistance protein pgp-3)
- pha-4 (Defective pharyngeal development protein 4)
- pros-1 (Homeobox protein prospero homolog 1)
- R144.3 (C2H2-type domain-containing protein)
- rad-54.L2 (Helicase ARIP4;Helicase ATP-binding domain-containing protein)
- rbm-26 (C3H1-type domain-containing protein;RRM domain-containing protein)
- ref-1 (Regulator of fusion ref-1)
- ref-2 (Zinc finger transcription factor ref-2)
- saeg-2 (Suppressor of activated egl-4 protein 2)
- sdz-28 (BTB domain-containing protein)
- sdz-38 (C2H2-type domain-containing protein)
- sma-9 (Transcription factor sma-9)
- sup-37 (C2H2-type domain-containing protein)
- swsn-7 (ARID domain-containing protein;SWI/SNF chromatin remodeling complex subunit swsn-7)
- T22C8.3 (C2H2-type domain-containing protein)
- tbx-11 (Putative T-box protein 11)
- tbx-35 (T-box transcription factor tbx-35)
- tbx-37 (T-box protein 37)
- tbx-38 (T-box protein 38)
- tbx-8 (T-box transcription factor tbx-8)
- tbx-9 (T-box transcription factor tbx-9)
- tlp-1 (Zinc finger protein tlp-1)
- tps-2 (Alpha,alpha-trehalose-phosphate synthase;Trehalose-6-phosphate phosphatase C-terminal domain-containing protein)
- unc-130 (Forkhead box protein unc-130)
- vab-7 (Homeobox protein vab-7)
- zip-8 (bZIP transcription factor 8)
- zip-9 (BZIP domain-containing protein)

Identifier: WBls:0000350
Parent terms: is a occurrent; is a C. elegans life stage occurring during gastrulation; part of gastrulating embryo Ce
